Phenotype: abnormal photoreceptor connecting cilium morphology
Species: Mus musculus
Database: Mouse Genome Informatics, Mammalian Phenotype annotations of single-gene genotypes
Description: any structural anomaly of the nonmotile primary cilium that has a 9+0 microtubule array and forms the portion of the axoneme traversing the boundary between the retinal photoreceptor inner and outer segments
Identifier: MP:0014059
Parent terms: is a abnormal retina photoreceptor morphology; is a abnormal nonmotile primary cilium morphology

Genes whose perturbation gives this phenotype (12):
- Agtpbp1 (ATP/GTP binding protein 1): Agtpbp1<pcd>/Agtpbp1<pcd> PMID:28104815
- Arl2bp (ADP-ribosylation factor-like 2 binding protein): Arl2bp<em1Visu>/Arl2bp<em1Visu> PMID:29718757
- Cct2 (chaperonin containing TCP1 subunit 2): Cct2<em2Tiwata>/Cct2<em2Tiwata> PMID:38830954
- Cep78 (centrosomal protein 78): Cep78<em1Xjg>/Cep78<em1Xjg> PMID:36756949
- Cx3cr1 (C-X3-C motif chemokine receptor 1): Cx3cr1<tm1Litt>/Cx3cr1<tm1Litt> PMID:29669747
- Enkd1 (enkurin domain containing 1): Enkd1<em1Jzho>/Enkd1<em1Jzho> PMID:35301795
- Fam161a (family with sequence similarity 161, member A): Fam161a<Gt(462E7)Cmhd>/Fam161a<Gt(462E7)Cmhd> PMID:24833722
- Hsp90aa1 (heat shock protein 90, alpha (cytosolic), class A member 1): Hsp90aa1<Tg(Tyr)2396BOve>/Hsp90aa1<Tg(Tyr)2396BOve> PMID:31408169
- Pcare (photoreceptor cilium actin regulator): Pcare<tm1Kpal>/Pcare<tm1Kpal> PMID:25616964
- Sdccag8 (serologically defined colon cancer antigen 8): Sdccag8<em1Lji>/Sdccag8<em1Lji> PMID:35503560; Sdccag8<em2Lji>/Sdccag8<em2Lji> PMID:35503560
- Spata7 (spermatogenesis associated 7): Spata7<tm1Mrd>/Spata7<tm1Mrd> PMID:29899041
- Ttll3 (tubulin tyrosine ligase-like family, member 3): Ttll3<tm1d(EUCOMM)Wtsi>/Ttll3<tm1d(EUCOMM)Wtsi> PMID:28104815
